nonassociative learning
Canis lupus familiaris, Gene Ontology annotations

A simple form of learning whereby the repeated presence of a stimulus leads to a change in the probability or strength of the response to that stimulus. There is no association of one type of stimulus with another, rather it is a generalized response to the environment.

Identifier: GO:0046958
Synonyms: unconditional response
Parent terms: is a learning
Child terms with annotated genes: habituation (1)
Aspect: biological process
Evidence codes: IEA electronic annotation

Genes annotated directly (1):
- MAPK8IP2 (mitogen-activated protein kinase 8 interacting protein 2): involved in, IEA

Further genes annotated to more specific terms (1):
SHANK1
